# developmental and epileptic encephalopathy 13

Organism: Drosophila melanogaster
Source: Alliance of Genome Resources disease annotations
Evidence codes: IEA electronic annotation

A developmental and epileptic encephalopathy characterized by onset of intractable seizures in the first year of life with impaired development or developmental regression after seizure onset that has material basis in heterozygous mutation in the SCN8A gene on chromosome 12q13.

Associated genes (1):
- para (paralytic): implicated via orthology, IEA based on SCN8A (Hsa), Scn8a (Mmu)

Identifier: DOID:0080445
Synonyms: DEE13; early infantile epileptic encephalopathy 13; EIEE13
Parent terms: is a early infantile epileptic encephalopathy; is a autosomal dominant disease; is a developmental and epileptic encephalopathy
